Organism: Homo sapiens
Source: Enrichr library CORUM
Set type: subunits of a protein complex or assembly
Resource: http://mips.helmholtz-muenchen.de/genre/proj/corum/

Genes (11):
TLE3, SIN3A, TLE1, NKX3-2, RBBP4, TLE6, HDAC1, TLE2, NKX3-1, TLE4, HIPK2

Set: NK-3-Groucho-HIPK2-SIN3A-RbpA48-HDAC1 complex (human)
